Organism: Homo sapiens
Source: miEAA, miRTarBase mature

microRNAs (19):
hsa-miR-511-5p, hsa-miR-664a-5p, hsa-miR-4735-5p, hsa-miR-6819-3p, hsa-miR-3149, hsa-miR-6885-3p, hsa-miR-6877-3p, hsa-miR-335-5p, hsa-miR-484, hsa-miR-7109-3p, hsa-miR-3613-3p, hsa-miR-4668-5p, hsa-miR-6888-3p, hsa-miR-6830-3p, hsa-miR-4794, hsa-miR-590-3p, hsa-miR-4775, hsa-miR-3120-5p, hsa-miR-129-5p

microRNA set: NRIP2
